PK1
Homo sapiens, Harmonizome dataset CCLE Cell Line Gene Mutation Profiles

A immortal human cell line cell that has the characteristics: Human pancreatic carcinoma cell line. RCB2138 is derived from the same patient.TKG0239(Deposited from Tohoku Univ.). (Cell Line Ontology, CLO_0050105)

Set type: cell line
Association: gene-cell line associations by mutation of gene in cell line
Measurement: gene mutation by hybrid capture sequencing

Genes (92):
CLTC, FLNA, PBK, GLYAT, CEP43, TRIB2, AAK1, FLT4, RPS6KL1, PAX3, DDR2, MAP3K14, FBLN5, PREX2, ILK, ABCC3, C1QTNF12, ACACA, MAML2, MYH10, PDGFRA, ADGRG4, EPHA6, MSH3, MAP3K4,
NPR1, PRKCA, LRRC7, MAML3, NCAM1, VEGFC, FHIT, CLTCL1, ITPR2, KLK7, STK25, TLR9, NPRL2, CXCL12, GRIA3, UNC13C, HNF1A, PDK4, LAMA1, CHD8, DGKB, CARD10, CSNK2A1, MEF2A, NEK3,
NR1H2, TRPS1, TEC, BID, CLK1, HSP90B1, MECOM, AXIN2, CREB3L2, ASPH, NCOA3, RBPJ, GUCY2C, AURKC, YES1, RECQL4, ALPK1, CIT, SMG1, ADCK2, MTCL1, CASTOR3P, TTN, BCL11A, NOTCH4,
TPR, ADAMTS2, KRAS, MAP3K1, FLI1, FOXP1, PMS1, TYRO3, GRIN2B, TCF21, CACNB2, TP53, PRKDC, PIK3C2G, MSH6, ADGRB3, CDC42
